# congenital disorder of glycosylation type I

Organism: Xenopus laevis
Source: Alliance of Genome Resources disease annotations
Evidence codes: IEA electronic annotation

A congenital disorder of glycosylation characterized by under-glycosylated serum glycoproteins.

Associated genes (2):
- dhrsx.L (dehydrogenase/reductase (SDR family) X-linked L homeolog): implicated via orthology, IEA based on DHRSX (Hsa)
- man2b2.L (mannosidase, alpha, class 2B, member 2 L homeolog): implicated via orthology, IEA based on MAN2B2 (Hsa)

Further genes annotated to more specific terms (43):
igf2.L, rft1.L, alg12.L, alg11.L, pgm1.S, alg3.S, stt3a.S, dpm2.S, mpi.L, alg1.L, alg2.L, mpi.S, pgm1.L, alg6.L, stt3b.S, igf1.S, srd5a3.L, dpm1.L, dpm1.S, igfals.L, pmm1.S, stt3a.L, alg11.S, alg8.S, ssr4.S,
ddost.S, igf1.L, dolk.S, srd5a3.S, stt3b.L, magt1.S, magt1.L, dpagt1.L, igf2.S, nus1.S, dolk.L, ddost.L, nus1.L, dpm2.L, ssr4.L, alg9.L, alg6.S, pmm1.L

Identifier: DOID:0050570
Synonyms: congenital disorder of glycosylation type 1
Parent terms: is a congenital disorder of glycosylation
Child terms with annotated genes: congenital disorder of glycosylation Ia (7); congenital disorder of glycosylation Iaa (2); congenital disorder of glycosylation Ib (2); congenital disorder of glycosylation Ic (2); congenital disorder of glycosylation Id (1); congenital disorder of glycosylation Ie (2); congenital disorder of glycosylation Ig (1); congenital disorder of glycosylation Ih (1); congenital disorder of glycosylation Ii (1); congenital disorder of glycosylation Ij (1); congenital disorder of glycosylation Ik (1); congenital disorder of glycosylation Il (1); congenital disorder of glycosylation Im (2); congenital disorder of glycosylation In (1); congenital disorder of glycosylation Ip (2); congenital disorder of glycosylation Iq (2); congenital disorder of glycosylation Ir (2); congenital disorder of glycosylation It (2); congenital disorder of glycosylation Iu (2); congenital disorder of glycosylation Iw (2); congenital disorder of glycosylation Ix (2); congenital disorder of glycosylation Iy (2); congenital disorder of glycosylation Icc (2)
